GO term: acetyl-CoA C-acetyltransferase activity
Species: Aspergillus nidulans FGSC A4
Database: Gene Ontology annotations
Description: Catalysis of the reaction: 2 acetyl-CoA = CoA + acetoacetyl-CoA.
Identifier: GO:0003985
Parent terms: is a acetyl-CoA C-acyltransferase activity; is a C-acetyltransferase activity
Aspect: molecular function
Evidence codes: IBA biological aspect of ancestor; IEA electronic annotation; ISA sequence alignment

Genes annotated directly (8):
- erg10B (acetyl-CoA C-acetyltransferase): enables, IBA; IEA
- ANIA_04353 (putative sterol carrier protein): enables, IBA
- ANIA_05853 (uncharacterized protein): enables, IBA
- ANIA_05646 (3-ketoacyl-coA thiolase peroxisomal A precursor): enables, IEA
- ANIA_10512 (thiolase family protein): enables, IBA; IEA; ISA PMID:15554960
- ANIA_05698 (thiolase family protein): enables, IEA
- ANIA_01840 (uncharacterized protein): enables, IBA
- ANIA_05878 (putative peroxisomal 3-ketoacyl-coA thiolase (Kat1)): enables, IEA
